Organism: Homo sapiens
Source: ChEA3 tissue library, breast
Content: genes co-expressed with the factor in samples of this tissue

Co-expressed genes (300):
SRGAP3, PNPT1, ZWILCH, LKAAEAR1, TMPPE, ZNF788P, KCNN2, RPS3P2, PPP1R10P1, MID2, H2AC11, C2orf69P1, C16orf78, LCN15, RP11-498E11.2, XCL2, OR4L1, CTD-2319I12.9, BX004987.1, RP11-178C3.7, HMGN1P28, GLB1L2, CDRT15P14, CT47B1, VN1R67P,
MTND4P10, MROH2B, MAGEB6B, OR1Q1, CLDN25, OR2T4, OVOL2, PPP3R2, RP11-255A11.4, TBC1D21, AC004006.2, RP1-154J13.2, RP11-18M17.1, KRT8P50, SOX1, RP11-583F24.4, RP11-564H18.1, CTD-2028E8.1, RP4-614C10.5, MTND4P3, VN1R70P, PPIAL4E, KRTAP4-4, BP-2168N6.1, KRTAP9-9,
SIGLEC26P, CTB-179I1.3, AC079112.1, RP1-232L24.5, IGKV2-19, COX6CP3, RP11-814M22.2, PIGQP1, IGKV3OR2-5, COX6CP11, RP11-769N21.2, OR9I1, RP11-165D20.1, SFTPA3P, HADHAP1, GRAMD4P4, OR6C74, IGHV3-76, KRTAP5-3, TAS2R16, KRTAP9-4, OR10R1P, RP11-552J9.11, MTND5P8, RP11-527L4.9,
AJAP1, RP4-666O22.3, RPS26P56, AC010975.2, GS1-542M4.3, AC068287.1, KRT18P58, IGKV2-38, GAPDHS, IGLVIV-53, RP1-192P9.1, POM121L2, TAS2R9, UQCRHP4, RP11-215C7.3, RP1-20N18.4, PRMT8, BDH2P1, AVL9, OR52I2, OR1B1, PEX12P1, AC093106.4, GLDCP1, KCND3,
OR5BB1P, RP11-407A16.1, RP11-464I4.1, RP11-305E17.4, OR5T1, CTD-2194F4.2, OR4F28P, LAPTM4BP1, RP11-492O8.1, APOBEC1, RP11-38O23.7, UBE2NP1, RP11-541M12.3, RPL7P31, TRIM51BP, ENPP7P12, RP11-10F11.4, PHF7, AF213884.1, NMNAT1P5, RP13-147D17.1, AC016894.1, DEFB118, ART2BP, ABHD17AP6,
NPBWR1, RAC1P5, RP11-384B12.3, FAM47B, FAM90A23, TRIM80P, TAAR3P, CT47A11, OR10G6, MROH5, AC087762.1, HNRNPFP1, CTD-2522B17.8, ZNF366, MSRB1P1, PPP2R2DP1, KNOP1P3, WNT4, EXOC5P1, AADACL4, OR1L3, URAD, KRT125P, KRT18P54, OTX2,
OR1L1, PKMP4, NKAIN1P1, CTD-2616J11.15, EEF1DP6, ACSM5P1, RP11-28O3.1, TRAV3, SLC25A38P1, RP11-321E2.5, PA2G4P1, VN1R5, RP11-552J9.1, RP11-583F24.3, RP11-747H12.1, LINC00265-2P, RP5-967N21.2, IGHV3-33-2, RP13-88F20.1, RPL31P20, AKR1B10P2, ARHGAP25, CH507-216K13.1, ASS1P10, RP11-93M12.1,
OR2T7, RP11-409C19.2, HPCA, AC000078.5, NDUFB4P5, RP11-375N15.1, RP11-344N17.15, CHMP4A, RP11-154P18.2, RP11-147I11.1, IGKV2D-38, GHC-602D8.2, RP11-571M6.15, ALPI, PRR25, FAM166AP5, RPS3AP3, SLC9B1P1, PCOTH, RP11-46I8.4, KCNC1, PRDX4P1, PIK3R6, IGHVIII-76-1, CNN2P7,
MYBPC2, RAPGEF6, RP11-369K17.2, RIT2, RP11-459O16.7, OR7L1P, RP11-206F17.2, HMGB1P18, QTRT1, IGKV2-18, USP9YP3, SPACA7, AC007389.2, C2orf15, KRT16P4, RP11-471G13.2, RP11-404K5.3, AC009474.1, RP11-6K23.1, NPIPB7, RP11-552J9.9, SPAM1, TOP3BP1, CIR1P3, TAS2R8,
RP3-355L5.3, INGX, KRTAP11-1, CTD-2571L23.9, KRTAP10-1, C11orf40, RP11-445P17.5, SLC15A5, RIBC2, FEM1AP3, RP11-285M22.2, RP13-347D8.7, MTND4P33, S100PBP, PRSS50, RP11-693I21.1, RP11-125A15.3, MTND5P35, CBL, RP11-294C11.3, AC114812.10, NDUFA12P1, SSU72L5, ARIH2P1, SRD5A1P1,
RP11-504E21.1, ISLR2, RP1-223D17.1, CEP72, ELMO2P1, DEFB121, CTB-50L17.14, FOXK2, LRRC53, NMNAT1P4, RP11-159H20.3, RPS26P24, AP000435.3, MAB21L2, SAGE2P, TRPM6, RPL23AP80, AQP7P5, DGKK, AF254982.2, ZNF75BP, RP11-603K19.1, CRYGFP, MAGEC3, RP11-520B13.8,
OR4A41P, SPATA31B1P, BNIP3P20, AC007064.29, RP11-126O22.11, L34079.2, ZNF2, FAIM, CYP2AB1P, AC004062.2, OPN1MW2, JAKMIP1, HSPA8P17, KRTAP4-12, MRPS21P8, PES1P2, AC092162.2, RPL7L1P10, STARP1, RP11-87N24.1, AC003958.1, KRT41P, LRRC18, RP1-321E8.5, RP13-77O11.8

Transcription factor: ZNF595 (zinc finger protein 595)
